SMC1A (Homo sapiens): relations recorded in MSigDB transcription factor motif sets

SMC1A has its expression controlled by E2F1; E2F4; MAZ; RB1; STAT5A; TFDP1; TFDP2.